abnormal telencephalon morphology
Mus musculus (genes given as human orthologs), Harmonizome dataset MPO Gene-Phenotype Associations

any structural anomaly of the enlarged anteriolateral part of the brain; consists of the paired cerebral hemispheres and olfactory bulbs, the basal ganglia and the connecting structures, and is considered to be the seat of conscious mental processes; it develops from the anterior-most embryological division of the brain that develops from the prosencephalon (Mammalian Phenotype Ontology, MP_0000787)

Link: http://www.informatics.jax.org/searches/Phat.cgi?id=MP:0000787
Set type: phenotype
Association: gene-phenotype associations from phenotyping studies of knockout mice
Measurement: association by various assays depending on phenotype

Genes (554):
PAX6 CNBP ARPC3 EGFR CANX KIF14 NRP1 AP3M2 MAN2B1 MYH10 PEX7 KCNJ6 LYST XRCC2 HSF1 TMEM67 NUMB TP53BP2 CLSTN3 ID4 DUSP3 NFIA DMRT3 ZDHHC13 ATP7A
IGF1 AKT3 ST8SIA2 TFAP2E USP14 CXCR4 ARHGAP5 DKK1 PLXNB2 KCNA1 HDAC2 KIF20B PSEN1 MAP1B HSD17B2 IL6ST ARL6 ARSG MED1 KAT2A PEX2 CELSR2 CHD7 GRIN2B NCOR2
GSX2 TBR1 EFHC1 CLIP2 EHMT1 NPAS3 STON2 RND3 DGCR8 NR2F1 NTN1 E2F5 PAH SYN1 SMARCAL1 B9D1 EPM2A KLK8 HAP1 SLX4 IFT88 SS18L1 CABLES1 KLF7 MID1
STAM BDNF WASF1 ROBO1 INPP4A HSD11B1 ZNF423 CHL1 PTPRA MAPK8IP3 TRPC2 ADCY1 PPP3CA PPP1R9B TSKU EFNA2 HYDIN SNAP25 LDLR PRKAB1 DRAXIN MBOAT7 AMBRA1 CD81 SPTBN4
AK7 ASPM MKS1 LMX1B GM2A SLITRK5 PFN2 PRNP IGF2BP1 ZBTB18 ATXN1L SPTAN1 TUBA1A FEZF2 SDCCAG8 DPCD ZIC5 PSAP SYNPO ATAT1 ATP1B2 NOS2 S1PR1 WNT1 AGT
CTNNA2 PURA SYNGAP1 PPT1 PAFAH1B1 ACHE PLCB1 THRA OPHN1 DGKB PLXNA4 LMO4 BBS2 UBE3B ZIC3 CNGA3 POU1F1 ZEB1 CERS6 GLI3 FKRP SKI SHANK3 SLC2A8 APC2
FZD3 ELP1 GAP43 PPARGC1A SALL1 CELSR3 UBE3A ATRN USP18 MAPT CNGA2 OLIG3 PLXNA3 PLXNA2 MAOA DOCK3 RELN INTU AGTPBP1 COL18A1 GNB1 LHX5 MYCBP2 DNAAF2 BAG6
ABCB1 B4GALT2 UCHL5 ZIC2 EFNA3 SP4 MYCN SOX3 BRAF EBF3 PTPN9 TTL ARHGAP33 RGS2 NFIX SLC1A2 CIT TDO2 MARCHF7 APAF1 SMARCA1 GPR6 GDF7 JAM3 SCRIB
GFAP DLX5 PFDN1 CNTN6 GAD1 LAMC1 AP4E1 BCAN FES LIAS HPCA POU3F3 DISC1 CHRM1 OR10A4 CPAP DLG4 ITGA6 OTX2 PDE11A HCN4 TTC21B XRCC6 FARP2 CSK
TLR3 IFT172 BCL2L11 LRRTM4 MLST8 PROS1 ATR DFFA CLCN2 SOX10 CACNG2 PINK1 BHLHE22 PCMT1 TRIM71 FZD9 LRP6 RPGRIP1L FYN KIT LGI1 CASP9 EIF4EBP2 LMX1A SIX3
RORA NIPBL NEUROD1 FOXC1 SEMA6B SH2D3C PLAUR LEP BID TRIB2 OR51E2 GAL APH1A AP3B1 ADGRG1 DRD1 NR4A3 ROBO2 CPLX2 NPY2R RTP1 MECP2 LEF1 CHRNA7 DHCR7
ARL4D CAV1 CTNNB1 CADM1 HESX1 CUX2 CDK5R1 ABL2 SEMA6A POU3F1 RFX4 SMPD1 ATP1A3 GIT2 RIMS1 DAB1 GCLM LRP2 SLC17A5 LHX2 PRDM8 DCLK1 NTRK2 NCOA6 NOS3
ZBTB20 LLGL1 TDG KIRREL3 NDE1 REST CLOCK CTNND1 VAC14 MT3 APOE SHH MDK LMNB1 ERBB3 FSHR PTPN6 OTC PITX3 HAND1 SLC25A12 QKI RXRG LMNB2 NDST1
HTT L1CAM SOX11 CASP3 TPH2 CDK5 TOR1A NAPA CTNNBIP1 NEK1 CNR1 DNAH5 CACNG8 ROBO4 PRKN SPP1 FOXG1 PTPRS ID2 MECOM RERE POMGNT1 CDK5RAP2 CDON LILRB3
AGA PTBP2 PAX3 LIG4 MBD1 OTX1 EPHA4 ATP2B2 POMK GUCY2D GABRA5 POLB HSPG2 SSBP3 SOX2 PROKR2 GBA1 COMMD3-BMI1 STAMBP LRP8 FBXO45 CCDC88A ABI2 BAD MSI1
BASP1 SOCS7 CRMP1 STXBP3 MTOR TUBB2B LHX8 CRTAC1 BBS4 DLG5 GDI1 PRX ADCY3 TUBB3 FGFR2 ARHGAP35 CFL1 CSNK2A1 MAP3K12 CASP6 LBR RDH10 CSF1 NPY1R PPARD
HSD17B7 VPS13A SOX1 SMARCC1 EPG5 CD247 BBS1 NR2E1 SPAG6 CNTNAP2 RPL38 KCNQ3 EBF1 TNF GNG2 ANK2 TCTN1 PEX5 TRIO SEMA3F OR8A1 GALC CLCN3 HSPA5 CKB
CDKN1B EIF4H NME7 TERT LIMK1 SLC12A6 KAT6B MDM4 ARX ITGA5 PEX11B DYRK1A CPEB3 ADGRA2 KIF1B CLCN7 FGF2 FMR1 XRCC4 SLC6A4 RPS7 PKD1 KIF2A SEMA3A GRIA2
FEZF1 DSCAM TENM2 DCX AK8 SHANK1 BRD7 DLGAP3 VAX1 ISLR2 KALRN NDUFS4 HHAT PGAP1 EMX2 ITSN1 GABBR2 TGIF1 ASCL1 CR1L NCAM2 GNPAT SEMA7A NPC1 NCAM1
CST3 PCDH10 SOD2 CYCS ATP1A2 SLC30A3 PHGDH FGF8 PTCH1 LYNX1 DMRTA2 MARCKS EFNB1 NMNAT2 FKBP8 PROK2 PARD3 TNR ARFGEF2 ULK4 EMX1 NRP2 EBF2 DCC NRDC
NDEL1 PTEN ZDHHC17 MARCKSL1 ESR2 DLX2 NFIB CD40LG OMP HHEX MAN2C1 COL4A1 VANGL2 FRS2 APP NEUROG2 MAP2 CERS2 WDR47 CSPG4 NAGLU LHX6 FABP7 HSF2 ATP7B
MKKS SPEF2 PCSK6 CLN3 TAL2 CCKAR LRRK2 TP73 SUZ12 LRRTM1 TOP2B FUS ENAH C1QA AGTR2 CHN1 FOXJ1 CACNA1C PEX13 CHN2 DPYSL4 MANBA FUZ RB1 MCPH1
YWHAE ASPA ADH7 TSHZ1
